T cell activation involved in immune response
Gallus gallus, Gene Ontology annotations

The change in morphology and behavior of a mature or immature T cell resulting from exposure to a mitogen, cytokine, chemokine, cellular ligand, or an antigen for which it is specific, leading to the initiation or perpetuation of an immune response.

Identifier: GO:0002286
Parent terms: is a lymphocyte activation involved in immune response; is a T cell activation
Child terms with annotated genes: alpha-beta T cell activation involved in immune response (11); T cell activation via T cell receptor contact with antigen bound to MHC molecule on antigen presenting cell (3); T cell differentiation involved in immune response (11); cytotoxic T cell degranulation (1)
Aspect: biological process
Evidence codes: IBA biological aspect of ancestor

Genes annotated directly: involved in, IBA (12):
- LOC100858177 (interferon type A1/A2-like)
- A0A8V0Y5K4
- IFNA3 (interferon)
- CD74 (CD74 molecule)
- A0A8V0YIQ0
- LOC768614 (interferon type A3-like)
- LOC776018 (interferon type A1/A2-like)
- A0A8V0Y5L9
- A0A8V0YIF6
- IFNW1 (interferon omega 1)
- IFNKL1 (interferon kappa-like 1)
- LOC121106526 (interferon type A1/A2-like)

Further genes annotated to more specific terms (15):
ENTPD7, EOMES, GATA3, IL10, IRF4, KMT2A, MTOR, MYB, NFKBIZ, PLXNA1, SEMA6D, STAT4, STX11, TBX21, TREM2
